GO term: NuRD complex binding
Species: Bos taurus
Database: Gene Ontology annotations
Description: Binding to a NuRD complex.
Identifier: GO:0120325
Parent terms: is a protein-containing complex binding
Aspect: molecular function
Evidence codes: IEA electronic annotation

Genes annotated directly (1):
- PWWP2A (PWWP domain containing 2A): enables, IEA
